Disease: Cataracts, Hearing Impairment, Nephrotic Syndrome, and Enterocolitis 1
Species: Rattus norvegicus
Database: Rat Genome Database disease ontology annotations
Description: An X-linked syndromic disorder that is phenotypically more severe in males than females. Caused by hemizygous or heterozygous mutation in the DKC1 gene on chromosome Xq28.
Identifier: DOID:9000594
Synonyms: CHINE1
Parent terms: is a Cataracts, Hearing Impairment, Nephrotic Syndrome, and Enterocolitis
Evidence codes: ISO sequence orthology

Genes annotated directly (1):
- Dkc1 (dyskerin pseudouridine synthase 1): ISO from OMIM; ISO from ClinVar PMID:25741868
